mitotic cell cycle phase transition
Aspergillus nidulans FGSC A4, Gene Ontology annotations

The cell cycle process by which a cell commits to entering the next mitotic cell cycle phase.

Identifier: GO:0044772
Parent terms: is a cell cycle phase transition; is a mitotic cell cycle process
Child terms with annotated genes: G1/S transition of mitotic cell cycle (18); G2/M transition of mitotic cell cycle (13); metaphase/anaphase transition of mitotic cell cycle (3); exit from mitosis (1)
Aspect: biological process
Evidence codes: IBA biological aspect of ancestor; IEA electronic annotation

Genes annotated directly (2):
- ANIA_09424 (cyclin-dependent protein kinase regulatory subunit CKS1): involved in, IBA
- nimE (B-type cyclin nimE): involved in, IEA

Further genes annotated to more specific terms (29):
ANIA_00226, cnaA, ANIA_02137, ANIA_00699, ANIA_01237, sitA, bimE, ANIA_04935, bimA, spt6, nimA, ANIA_03450, nimX, ANIA_02265, ANIA_03154, sconB, skpA, rrd1, ANIA_03795, ANIA_08092, ANIA_09302, ANIA_06333, ANIA_05405, cmkA, nimT,
ANIA_00808, ANIA_06715, ANIA_10258, plkA
